Organism: Homo sapiens
Source: Enrichr library Rare Diseases AutoRIF Gene Lists
Set type: genes associated with a disease
Resource: https://amp.pharm.mssm.edu/geneshot/

Genes (103):
CD38, C3, TP53, CD7, MPL, GLI1, SF3B1, PTH, CBL, MAG, TERT, PCNA, TG, TET2, G6PD, CA2, EFS, NODAL, NRM, JAK3, MPO, EZH2, MVD, CD5, TPO,
IDH1, FIP1L1, HP, CALR, CD19, BCR, ETV6, MYC, CD68, IDH2, TLE5, BAD, LAT, MAL, CEL, ITCH, GAN, SRSF2, JAK2, KIT, FGF2, EGF, RARS1, CSF3R, ARHGEF1,
EPOR, MTOR, JAK1, CD4, WT1, IKZF1, TNF, CD33, FGFR1, RHO, NFE2, TGFB1, STAT3, VEGFA, PDGFRB, REN, PF4, CD34, CD177, SOCS3, PAH, GALE, SCT, FLT3, NRAS,
PDGFRA, BID, ABL1, SRC, RUNX1, SH2B3, GATA1, CD14, STAT1, CXCL12, POLE, ASXL1, HMGA2, CXCR4, GPI, VWF, U2AF1, EPO, CRP, IL15, DNMT3A, F3, MARCO, CIC, MYB,
BMF, ELN, TYK2

Gene list: Myelofibrosis
